Organism: Mus musculus
Source: Mouse Genome Informatics, Mammalian Phenotype annotations of single-gene genotypes

Genes whose perturbation gives this phenotype (3):
- Adam17 (a disintegrin and metallopeptidase domain 17): Adam17<woe>/Adam17<woe> PMID:20194968
- Tgfa (transforming growth factor alpha): Tgfa<tm1Unc>/Tgfa<tm1Unc> PMID:8477445
- Tgfb2 (transforming growth factor, beta 2): Tgfb2<tm1Doe>/Tgfb2<tm1Doe> PMID:11784073

Phenotype: absent Descemet membrane
absence of the transparent homogeneous acellular layer normally found between the substantia propria and the endothelial layer of the cornea
Identifier: MP:0004285
Parent terms: is a abnormal Descemet membrane morphology
